# PD082385

Organism: Homo sapiens
Source: Probes & Drugs

Targets (6):
- CYP1A2 (cytochrome P450 family 1 subfamily A member 2): biochemical pActivity 5.08
- CYP2C9 (cytochrome P450 family 2 subfamily C member 9): biochemical pActivity 5.1
- CYP2C19 (cytochrome P450 family 2 subfamily C member 19): biochemical pActivity 5.85
- CYP2D6 (cytochrome P450 family 2 subfamily D member 6 (gene/pseudogene)): biochemical pActivity 5.41
- CYP3A4 (cytochrome P450 family 3 subfamily A member 4): biochemical pActivity 5.71
- CYP26A1 (cytochrome P450 family 26 subfamily A member 1): biochemical pActivity 8.0; cellular pActivity 8.0
